Cell type: absorptive, small intestine
Species: Homo sapiens
Database: Human Reference Atlas ASCT+B tables
Located in: Epithelium
Organ: small intestine

Gene markers (2):
SI, CA2
